Mef2d (myocyte enhancer factor 2D) (part 1 of 2)
Mus musculus, UniBind robust binding sites

Method: ChIP-seq peaks with a well-placed motif match, within 1000 bases of a transcription start site; from most of the collection's experiments

Genes with a site, most supported first (3417):
Gm16041 ENSMUSG00000102762 Map4k4 Osgepl1 Klf7 Tuba4a Hes6 ENSMUSG00000101102 Akt3 Zbtb18 Cox20 ENSMUSG00000086350 Sde2 D730003I15Rik Lims1 Rhobtb1 A930033H14Rik Agpat3 Gm47992 ENSMUSG00000083808 ENSMUSG00000085779 Gm48126 Mdm2 Mirlet7i ENSMUSG00000112237
Rpl41 Rapgef6 Per1 Myo1c C030013C21Rik Ankrd40 Hdac5 Mir8101 Arf2 Myadml2 Myadml2os Rhob Trib2 ENSMUSG00000097580 Klf11 ENSMUSG00000092931 Hdac9 Klhdc1 ENSMUSG00000113940 Ckb Klf6 Rreb1 Hivep1 Zfp708 Lrrc14b
Msh3 Dhfr Homer1 Mast4 Zswim6 Hspb3 Bmpr1a Ccser2 Ktn1 ENSMUSG00000102151 Clu Tsc22d1 Rimoc1 Gm2093 Oxr1 St3gal1 Ptp4a3 Gm49540 Cdpf1 1700120C14Rik Gm16537 Nr4a1 Map3k12 A230028O05Rik Synj2
Mpc1 Thoc6 Rab11fip3 Rcan2 Clic5 Gtpbp2 Crem Bambi Pkd2l2 Sil1 Gm50149 ENSMUSG00000118163 Tcf4 Gm54420 Mus81 ENSMUSG00000117966 Malat1 Gm37376 Pygm Slc3a2 Gm25855 Gm25894 ENSMUSG00000108414 Zfand5 2410080I02Rik
Mir1192 Sh3pxd2a Mxi1 Fhip2a B230217O12Rik Cstad Plpp7 St6galnac4 Ak1 Nr4a2 Klhl41 Fnbp4 A930018P22Rik Chchd5 Plcb4 Napb Ctsa Neurl2 Gnas Gyg1 Ccnl1 Gm37305 Pmvk Dennd4b Sema6c
Trim33 Asph Virma Hint2 Tmod1 ENSMUSG00000098518 Rgs3 Jun Gm12951 Macf1 Maco1 Camta1 Klhl21 Gm9768 Perm1 Rheb AI839979 Ywhah 8030423F21Rik Pop5 Hspb8 Gm38102 Hspb1 Ache Gm42456
Akr1b1 Kbtbd12 Gm44123 ENSMUSG00000088699 Dact3 9330104G04Rik Gm44698 ENSMUSG00000108854 Hspb6 Proser3 Mir9769 1600014C10Rik ENSMUSG00000108332 Akt1s1 Tbc1d17 Mir707 Gm45487 Ldha Mef2a Idh2 Picalm 2310010J17Rik Gm45222 1700123J17Rik Mcoln1
Mtus1 Acsl1 Klf2 Arhgap10 ENSMUSG00000097882 Inpp4b Cog4 Gm16237 ENSMUSG00000110498 Bkgd Taf1d Usp2 Bcl9l Gm47175 Cd276 Atosa Filip1 Ppp2r3a Ky Amotl2 Dag1 Tcta Srpk3 Mid1 Slco5a1
Cox5b Arl4c Klhl30 Actr3 Ppfia4 Cyb5r1 Adat2 Pex3 Hivep2 Tbpl1 LOC139637970 Ccar1 Csnk1g2 Nfic Naca Smtn Nhp2 Rai1 Rpa1 Smyd4 Myo18a B230206L02Rik Tcap ENSMUSG00000065944 Fam187a
Hexim2 ENSMUSG00000085059 Dus1l Fn3k ENSMUSG00000096349 Sipa1l1 Esrrb Ptpn21 Cyp46a1 Jag2 Mplkip Sugct H2bc8 H2ac8 ENSMUSG00000104771 Gm48766 Sema4d Ptch1 Prxl2c Cetn3 ENSMUSG00000097793 Ckmt2 Gm48876 Nnt ENSMUSG00000116207
4833420G17Rik Chchd1 ENSMUSG00000095087 ENSMUSG00000097577 Slmap Dennd6a Rem2 Kpna3 ENSMUSG00000114618 Klhl38 Trib1 Gm19510 Plec Grina Mir6953 Rpl3 ENSMUSG00000105167 Poldip3 Rnu12 Prickle1 Ddn 4930578M01Rik Mcrs1 Pcbp2 Calcoco1
Cmarr Ppp1r1a Klhl24 E130310I04Rik Rcan1 Tbp Psmb1 Zfp947 Myom1 Atl2 Gm30794 Zfp24 Camk2a ENSMUSG00000093026 Mir378a Prelid3a 4930445N18Rik Ppp6r3 Sac3d1 Got1 Gm50334 Nt5c2 Enkur Thnsl1 Paxx
Ubac1 Fpgs Ttn Ccdc141 Stard9 Zc3h6 Tmx4 Tnnc2 Zfp335 Lsm14b B230312C02Rik Zbtb10 Snx16 ENSMUSG00000083538 Schip1 1700113A16Rik Lmna Atp8b2 Rab13 Rps27 Otud7b Ankrd34a Lrig2 ENSMUSG00000105659 Dram2
Cept1 Gm43097 Dbt Trmt10a Mttp ENSMUSG00000106355 Cfap418 Alg2 Sec61b Abca1 Txn1 Mllt3 Rhbdl2 Tcea3 Gm21969 Arhgef10l Cldn12 Srpk2 Lrrc8c 2900026A02Rik Rnf10 Gm42838 Ubc Gm10382 Gusb
Gm42885 Ubn2 Lrrc61 Reep1 Dysf Iqsec1 Mir7660 Tmcc1 Erc1 Tpi1 Gapdh Hspbp1 ENSMUSG00000109724 Tomm40 Zfp382 ENSMUSG00000108334 ENSMUSG00000108322 Ap2a1 Ruvbl2 Inppl1 Apbb1 Kat8 Trim72 Tacc2 Mir1968
Mir486 Mir3107 Sorbs2 Slc25a4 Palld Ell Pgls Tecr Gipc1 Gm45778 Cnep1r1 Slc38a7 Wfdc1 Robo3 Gramd1b Mir100hg Ncam1 Dixdc1 Cul5 Gm16124 Arid3b ENSMUSG00000095892 ENSMUSG00000093211 Gm16262 Dzip1l
Alas1 Gm33564 Rhoa Arih2 Kif9 Klhl18 Ctnnb1 Rp1 Rgs20 ENSMUSG00000097797 Lincmd1 Cnnm4 Ankrd23 Lipt1 Mrpl30 Mitd1 ENSMUSG00000102676 Tmem182 Uxs1 Coq10b ENSMUSG00000103030 Tmem237 Gm11587 Kansl1l Ikzf2
ENSMUSG00000094655 ENSMUSG00000093956 Gm16582 A630095N17Rik Dnajb2 Obsl1 Inha ENSMUSG00000099364 Cul3 Gm37738 Gm38010 Sag Asb18 Ramp1 ENSMUSG00000100781 Dusp28 Ing5 Phlpp1 Gm20753 ENSMUSG00000101386 Srgap2 Fam72a Gm37676 Plekha6 Zbed6
Zc3h11a Gm37368 Gm28441 Gm38140 Mybph Gm37333 Nav1 Tnni1 Tnnt2 Cacna1s Gm4258 ENSMUSG00000102277 Cdc73 Tor3a 2810442N19Rik Styxl2 Gm37748 Atf6 ENSMUSG00000089803 Atp1a2 Kcnj9 Gm15423 ENSMUSG00000101746 Sccpdh Gm38169
Coq8a Gm37800 Ush2a Atf3 Cr2 Syne1 ENSMUSG00000112494 Txlnb Arfgef3 Gm32926 Gm33056 Sgk1 Gm47843 ENSMUSG00000087400 Epb41l2 Gm47930 Gm18252 Gm48671 1700027J07Rik ENSMUSG00000112376 Chst3 Tbata Lrrc20 D830039M14Rik Mypn
Gm49454 Ank3 Smarcb1 Trappc10 ENSMUSG00000095615 Adamtsl5 Tcf3 Rexo1 Nmrk2 Atcay ENSMUSG00000090230 Metap2 Gm4792 Gm48505 Btg1 Syt1 ENSMUSG00000112430 Gm33677 Lemd3 Gm48878 Inhbe Baz2a Myl6b Pik3ip1 Ascc2
Pgam2 Gck Gm11967 Ogdh Lgalsl Papolg ENSMUSG00000084769 Gm12094 ENSMUSG00000087474 Gabrb2 Thg1l Hnrnph1 Trappc2b Vdac1 Acsl6 Obscn Mief2 Mir5100 Trpv2 Snord49b Snord49a 2410006H16Rik Myh3 Myh1 ENSMUSG00000085479
Myh4 ENSMUSG00000085348 Dhrs7c Pfas Aloxe3 Atp1b2 Fxr2 Slc2a4 P2rx5 Mir212 1700016P03Rik Nek8 Tlcd1 Ksr1 Adap2os Unc45b Ppm1d ENSMUSG00000095969 ENSMUSG00000098943 ENSMUSG00000105025 Dynll2 Gm15893 Gm45883 Smim36 Slc35b1
Gm29477 Phospho1 Mllt6 Gm22059 Krtap1-5 Stat3 Mir6928 Dhx8 Asb16 ENSMUSG00000082487 Eftud2 Dnaaf19 Dcaf7 ENSMUSG00000086733 Kcnj2 Sox9 1700092K14Rik Nup85 Erln Wbp2 Rbfox3 Card14 Slc25a10 ENSMUSG00000086929 Ogfod3
Hexd ENSMUSG00000042976 Laptm4a 9530020I12Rik Odc1 Gm22748 Gm47705 Dcdc2c Atxn7l1 ENSMUSG00000113792 Bzw2 Gm17056 Lsmem1 Ifrd1 Gm7008 Mir1938 Heatr5a ENSMUSG00000064489 ENSMUSG00000064663 Eapp Cfl2 ENSMUSG00000113209 Psma6 ENSMUSG00000097443 Frmd6
ENSMUSG00000113900 Six6 Gm48653 Sptb Tmem229b Gm3693 Rbm25 Nek9 Tmed10 Fos Eif1ad8 Gtf2a1 Ston2 Gm18504 Gm48015 Ttc8 Asb2 Dync1h1 Gm35558 1700001K19Rik Rd3l Pld4 ENSMUSG00000113575 Rapgef5 Mtr
H4c6 H3c6 H4c3 H3c1 H1f1 Gm47730 Riok1 Cage1 Jarid2 Gm22960 Fam193b Zfp455 Zfp748 9430065F17Rik Zfp493 Mef2c Gm55122 Gm47216 Rgs7bp Gm48457 Gpbp1 A430090L17Rik Slc4a7 Thrb Synpo2l
Sec24c Zmiz1 Gm47920 Hesx1 Erc2 Dcp1a Mustn1 3425401B19Rik Gm28651 Rbp3 Gm30556 Ldb3 A930038B10Rik Lrit2 Txndc16 Gpr137c ENSMUSG00000115209 ENSMUSG00000115275 Gm49124 Gm49120 Gm49156 Klhl33 Pip4p1 Hnrnpc Rpgrip1
Cpne6 Fitm1 Gm15932 Sgcg Wdfy2 Mir8098 Trim35 1700001G11Rik Gm47212 Gm30246 Klf5 Lmo7 4930432J09Rik 9330188P03Rik Ghr ENSMUSG00000115441 Ank Trio Ctnnd2 Laptm4b Ncald Abra Eif3e Trps1 Mir1907
Eif3h Zfat Ago2 ENSMUSG00000100880 Mafa ENSMUSG00000088128 ENSMUSG00000088219 Upk3a Gm49523 Abcd2 Zcrb1 Pphln1 Tmem117 Gm49173 4833422M21Rik ENSMUSG00000116223 Tuba1a Gm49450 Gm49458 Gm25999 Lima1 Csrnp2 Krt80 Naa60 Gm20695
Smim22 ENSMUSG00000008658 Bfar Pphln1-ps1 Marf1 Mir484 Snai2 Plaat1 Gm26569 ENSMUSG00000116946 Pigz Slc12a8 Itgb5 Kpna1 ENSMUSG00000086324 Polq 4932412D23Rik Gm9968 Ccdc80 Dzip3 Nfkbiz ENSMUSG00000116999 Impg2 Lnp1 Crybg3
Gbe1 E330011O21Rik Jam2 Gm49570 Map3k7cl Kcne2 Ets2 Hmgn1 Gm49221 ENSMUSG00000023809 Pde10a Tcte2 Zfp213 Srrm2 Tedc2 Mlst8 Pigq ENSMUSG00000118107 Hmga1 Gm49774 Rpl10a Gm49889 Tulp1 ENSMUSG00000089622 Akap8l
Zfp799 ENSMUSG00000089189 Slc29a1 Rrp36 Guca1a Alkbh7 Pdzph1 Rab31 Gm49932 Lrrc30 2410021H03Rik Lpin2 Pcare Rasgrp3 Gm17315 Gm19696 ENSMUSG00000117351 Svil Riok3 Dtna Zfp397 Celf4 Mir6361 Nrep Gm10549
Cdc25c ENSMUSG00000097755 Egr1 ENSMUSG00000118358 Slc35a4 Apbb3 ENSMUSG00000117926 ENSMUSG00000117919 Kcnn2 Gm41724 Zfp608 Gm4221 Ctxn3 2210409D07Rik Pde6a Fbxo38 Spink10 Gm50354 Gm50353 Zfp532 Gm50462 A330094K24Rik Rbfa Zfp516 Timm21
Fbxo15 Actn3 Zdhhc24 Cfl1 ENSMUSG00000098543 Macrod1 Stx5a Tex54 Bscl2 Gng3 Lbhd1 Gm49403 Patl1 Tle4 Gm50348 Gm50276 Uhrf2 ENSMUSG00000117990 Mir8091 Taf5 Nrap Dennd10 Dclre1c ENSMUSG00000087485 Gm37766
ENSMUSG00000087086 A930004D18Rik ENSMUSG00000086340 Mir7655 Otud1 Acbd5 Tprn Snora17 Snhg7os Tsc1 Urm1 Usp20 Gm22516 St6galnac6 Hspa5 ENSMUSG00000108210 Gm13481 Neb Gm13522 Gm13572 Itgb6 Dync1i2 Cdca7 ENSMUSG00000086546 Zfp385b
Zdhhc5 Celf1 4631405J19Rik ENSMUSG00000075020 ENSMUSG00000085417 Slc1a2 Hipk3 Fmn1 Gjd2 Gjd2os Actc1dt Bub1b Ccdc9b Capn3 Zfp106 Trim69 Gatm Gabpb1 ENSMUSG00000098024 Stard7 Gm14011 Gm10762 Slc20a1 Gm56350 Cds2
Snap25 Tasp1 ENSMUSG00000092758 Gzf1 Gm38221 Pofut1 Raly Myh7b Dlgap4 Jph2 Pkig Dbndd2 Slc12a5 Elmo2 Znfx1 Zfas1 Gm25878 ENSMUSG00000098430 ENSMUSG00000087684 ENSMUSG00000074507 Uckl1os Gm6236 ENSMUSG00000104092 Mir124-2hg Mir466q
Usp13 Plk4 ENSMUSG00000105258 Elf2 Gm30074 Gm5641 ENSMUSG00000080590 Slc33a1 Gm26850 Gm37558 Rapgef2 6430573P05Rik Pbxip1 Mrpl9 Oaz3 Riiad1 Celf3 Pogz Hjv Txnip Atp1a1 Casq2 Sike1 Ampd1 Gm43584
Ppm1j Ddx20 Rap1a ENSMUSG00000106426 Ampd2 Mybphl Tmem167b Aknad1 Lrrc39 Agl Snx7 Abca4 Myoz2 Synpo2 Gm42514 Gm42822 Gm567 Eif4e Mir1956 ENSMUSG00000085084 Fam110b Rmdn1 Gm11915 C9orf72 ENSMUSG00000084828
Tzmp1 Topors Dctn3 Dnajb5 Ccdc107 Rmrp Tpm2 ENSMUSG00000098999 Cavin4 Ecpas Hsdl2 ENSMUSG00000088367 Gm11250 Kdm4c Gm12631 Gm49891 Dock7 Pgm1 Gm12710 Nrdc Tspan1 Ipo13 Gm12898 Gm12890 Mfsd2a
ENSMUSG00000086443 Rragc Gm12905 Sfpq Gja4 Fabp3 ENSMUSG00000073752 ENSMUSG00000083241 Extl1 1700013G24Rik Usp48 Gm13027 ENSMUSG00000085819 Tmem201 Cdk11b Gm16023 Gm26954 Magi2 A930003O13Rik Lhfpl3 Prkag2os1 1500035N22Rik Actr3b Trim54 Gm43660
Rgs12 Gm42507 ENSMUSG00000029089 C130083M11Rik Smim20 Rbpj Gm43790 Yipf7 ENSMUSG00000106136 Gm17207 Sgcb Gm43799 ENSMUSG00000087541 Uso1 Cnot6l Hnrnpd Hnrnpdl Gm9932 Idua Golga3 ENSMUSG00000086247 Myo18b ENSMUSG00000106191 Usp30 ENSMUSG00000096243
Bicdl1 Gm26411 Tbx3 Trafd1 Gm42020 Gm15846 Ift81 Gm44574 AI480526 Sbno1 ENSMUSG00000099144 Gm15701 Mir7035 Zfp68 Gm42815 ENSMUSG00000106127 Gpr146 Alox5ap N4bp2l2 Bet1 Fezf1 Lmod2 LOC118567373 Ube2h ENSMUSG00000104254
2010310C07Rik Gm5111 Gm45021 Ccdc126 Osbpl3 Ggct Mad2l1 Smyd1 Mat2a Particl Gm45145 Tet3 B230319C09Rik Dguok Gm44127 ENSMUSG00000107926 Hdac11 Slc6a6 Lmod3 Gm43953 Lmcd1 Cav3 Tatdn2 Rpl32 Lrtm2
Gnb3 Cops7a Ing4 Gm44597 Gm42738 Tead4 Itfg2 Fkbp4 Dusp16 Emp1 C2cd5 Etnk1 Gm17216 Tnnt1 Zfp524 Fiz1 Gm44973 Ube2m Dmpk Rtn2 ENSMUSG00000097266 Fosb Gm16184 Rabac1 Megf8
Bckdha Exosc5 2310022A10Rik Akt2 Zfp607a Fbxo27 Hnrnpl Psmd8 Cox7a1 ENSMUSG00000109467 Chst8 Rhpn2 AI987944 Gm17102 Zfp715 Shank1 Slc17a7 Hrc ENSMUSG00000109962 Csrp3 ENSMUSG00000109039 Pgpep1l Gm44645 Ttll13 Man2a2
Fsd2 Gm39043 AI314278 Ppme1 C2cd3 ENSMUSG00000099137 Art5 Art1 Smpd1 Eif3f Zfp143 ENSMUSG00000073867 ENSMUSG00000109808 Tead1 Spon1 Mosmo ENSMUSG00000097343 Sbk1 Eif3c Gm25579 Aldoa Gm57854 Mylpf Tbc1d10b Fbxl19
Zfp668 Gm21974 Vkorc1 ENSMUSG00000108696 Cox6a2 Tial1 Gm32816 Bag3 Fam53b Zranb1 Ctbp2 Tnni2 Tnnt3 Gm28821 Mrgprf Gm24288 ENSMUSG00000109029 Gm25014 Grk1 Myom2 Mrps31 Gm45453 Dusp26 Gm45349 B430010I23Rik
Pcm1 Lrp2bp Cenpu Asb5 Wdr17 Clcn3 ENSMUSG00000045746 Tssk6 Pde4c Mast3 Kcnn1 ENSMUSG00000020887 Zfp882 Gm45694 ENSMUSG00000110580 Dnajb1 Gm37352 Gm45608 Gadd45gip1 Farsa Rtbdn Gm10637 Gm30606 Fhod1 Txnl4b
Dhx38 Sf3b3 ENSMUSG00000110453 6430548M08Rik Gins2 ENSMUSG00000097773 ENSMUSG00000110656 Spg7 Gm29773 Gm26759 Gm31718 ENSMUSG00000075864 Tmem123 Tyk2 Dnm2 Tmed1 Swsap1 Glb1l2 Gm32171 Ei24 Esam ENSMUSG00000097205 Hspa8 Gm26306 ENSMUSG00000110864
Pih1d2 Nkapd1 Cryab Hspb2 Sik2 Gm47887 Ppcdc Gm17231 Gm49759 Lrrc49 ENSMUSG00000052143 ENSMUSG00000095738 Bnip2 Myo1e Myo5a 4933433G15Rik Klhl31 Impg1 Gm2087 Gm37307 Elovl4 Gm47410 Ryk Twf2 Lsmem2
4930447F24Rik Gm17396 Plcd1 Gm47320 Xirp1 Gm34425 Klhl40 Gm47108 Fyco1 Rtl8a Vma21 Dnase1l1 Dkc1 Dmd Pdk3 Arr3 ENSMUSG00000085314 Gm14902 Jpx ENSMUSG00000099189 Abcb7 Tceal8 Vcf2 Rs1 Tcea1
Atp6v1h ENSMUSG00000079671 Gm15818 Ppp1r42 ENSMUSG00000095780 Gm37409 Gm38319 Eya1 Trpa1 Ogfrl1 Gm18776 Ptp4a1 ENSMUSG00000099796 1110002O04Rik Gm38049 Mgat4a ENSMUSG00000091937 Tex30 Col5a2 Slc39a10 Sf3b1 Stradb Trak2 Mpp4 Abi2
ENSMUSG00000099707 Aamp Pnkd Gm29358 Abcb6 Des Farsb Mff ENSMUSG00000097564 Psmd1 Nucleolin ENSMUSG00000073627 Gm38021 Neu2 Gm19582 ENSMUSG00000103996 Cops8 Gm36970 Gm19085 Ndufa10 Stk25 Gm28536 St8sia4 Pam Tsn
Ubxn4 Pfkfb2 Gm29427 ENSMUSG00000099959 Lemd1 Tmcc2 Nfasc Mdm4 Gm29257 Snrpe Myog Lmod1 Tmem9 Dennd1b Pdc Ivns1abp ENSMUSG00000100954 Edem3 Smg7 Gm5532 Gm38043 Ralgps2 Gm37848 Pigc Gm38304
Gm32391 Mpc2 Dcaf6 Mpzl1 Pou2f1 Gm26665 Pbx1 ENSMUSG00000053925 Fcrlb Ufc1 Gm37010 Pex19 Pea15a Casq1 Pigm Dusp23 Gm36992 Sdccag8 Cep170 Gm38300 Drc8 Tfb2m Cnst H3f3a ENSMUSG00000054135
Fbxo28 Esrrg Ptpn14 Rps6kc1 Gm37432 Lpgat1 Syt14 Gm15872 Hsd11b1 Camk1g Gm38036 Gm32250 Cr1l Akap12 Shprh Fbxo30 ENSMUSG00000097007 Gm48697 B230208H11Rik Aig1 Gm10335 ENSMUSG00000019865 Vta1 Gm47710 Cited2
Gm20655 Abracl Map3k5 4930405J17Rik Pde7b Rps12 Gm23130 Enpp1 Arhgap18 Trappc3l Calhm5 Tspyl4 Fig4 Ak9 Smpd2 Ppil6 ENSMUSG00000090708 Popdc1 Asf1a Serinc1 Gm23058 Ranbp2 ENSMUSG00000077090 ENSMUSG00000048185 Jmjd1c
Mrln Pcdh15 Gnaz Col6a2 Tspear Gm56820 Hacl2 Tpgs1 Rnf126 Med16 ENSMUSG00000095023 Stk11 Fam174c Ndufs7 Gamt Plk5 Mknk2 Sf3a2 Plekhj1 Jsrp1 Slc39a3 Map2k2 Mir5615-1 Pias4 Apba3
Mrpl54 Cactin Txnrd1 Gm38560 Tcp11l2 Ric8b Abtb3 Prdm4 ENSMUSG00000056366 Lta4h Cradd ENSMUSG00000079183 Ccdc59 Mettl25 ENSMUSG00000093762 Zdhhc17 Osbpl8 Nap1l1 Gm20758 Tbc1d15 Saxo6 ENSMUSG00000112029 Gm47341 Wif1 Mon2
Usp15 ENSMUSG00000099088 Gm4129 Tafa2 Gm9102 Gm30539 Ptges3 Rnf41 Rps26 Bloc1s1 Pes1 Mtfp1 Sf3a1 Ccdc157 Gm11958 Xbp1 Urgcp Ube2d-ps Polm Ykt6 Zpbp Plek Cnrip1 Pno1 Dnaaf10
ENSMUSG00000082797 Gm12017 Meis1 Sertad2 Vps54 Ugp2 Gm12043 ENSMUSG00000089103 Pnpt1 Rps27a Clhc1 Sptbn1 Pank3 Rars1 Mat2b ENSMUSG00000084627 Slu7 Ebf1 Gm37695 Sft2d1rt Rack1 Gm16170 Or2y1 Tbc1d9b Maml1
Zfp354a Hnrnpab Sec24a Cdkl3 Ppp2ca ENSMUSG00000093006 Skp1 9530068E07Rik Uqcrq Mir7671 Gm12224 Fnip1 G3bp1 Mfap3 Fam114a2 Galnt10 Gemin5 Zfp692 Trim11 2310058D17Rik Med9 Med9os Drg2 Top3a Smcr8
Epn2 Gm12276 Trim16 Map2k4 ENSMUSG00000085926 Adprm Sco1 Myh8 Rcvrn Gm12303 Gm12305 Gucy2e Wrap53 Trp53 Polr2a Zbtb4 2810408A11Rik Neurl4 Eif5a Slc25a11 Rnf167 Spag7 Kif1c Inca1 ENSMUSG00000111450
Or1e29 Mir22hg Crk Nxn Coro6 Pipox Phf12 Bltp2 Spag5 Vtn Tmem97 Ccnq Wsb1 Suz12 Rnf135 Rhot1 Zfp207 Cct6b Zfp830 Taf15 Ddx52 Gm11437 Rps6kb1 Cltc Septin4
Mrps23 Msi2 ENSMUSG00000085798 Hlf Cox11 Stxbp4 Tom1l1 Luc7l3 Col1a1 Sgca Pdk2 ENSMUSG00000085578 4833417C18Rik Snf8 Nfe2l1 Cdk5rap3 D030028A08Rik Lasp1 Cacnb1 Rpl19 Cdk12 Gm20644 Med24 Krt222 Klhl11
Dnajc7 Nkiras2 Kat2a Rab5c Gm11618 Rundc1 Gm27029 Ptges3l Rpl27 Nbr1 Brca1 4930417O22Rik Dusp3 Cfap97d1 Mpp2 Hrob Fzd2 Gm8738 Nsf Cdc27 Myl4 ENSMUSG00000086222 Gm11661 Gm22000 Ddx42
